Kinase: CDK2 (cyclin dependent kinase 2)
Species: Homo sapiens
Database: KEA3, HIPPIE library
Content: binding partners from HIPPIE

Interacting proteins (730):
CALR, CALU, CDX2, SMC3, RPS5, MS4A3, NPM1, H1-10, RRN3, MFAP1, SRSF7, NASP, MCM6, RAC1, NEDD8, CCNB2, SND1, YWHAH, DSG1, LNX1, H2BC21, TMOD1, YARS1, UBE2I, ABLIM1,
TALDO1, RAP1GDS1, MYL12B, COQ6, RPS27A, LGALS3BP, RBL2, COPB1, RAB5C, ENO2, DAPK3, FBXW7, DDX3X, CAPZB, GLG1, STMN1, INCA1, LMNA, CEBPA, CDKN1B, RPL27A, MYOF, MSH2, LUZP1, RPS12,
CDC20, BARD1, BTBD2, RPA1, PSMD11, MIF, UPF1, LIN37, PPIA, NFYB, TUFM, UBE2A, BCLAF1, HCFC1, HSPD1, LRPPRC, ILF2, RPL27, EIF5A2, LATS1, POLD2, HNRNPU, HSPA4, TP53, PGR,
CNTN2, MYO1B, ATP5F1A, PDE4D, SUPT16H, RPL34, TPT1, CSNK2A2, GATA2, RPS2, SNU13, MATR3, AP3S1, RPS19, PUF60, CDC7, RPS24, ARGLU1, AFAP1, CCN3, ERLIN2, CDC25C, RAB11B, RAI14, VDAC2,
SAP18, GATA3, HIF1A, MTHFD1, ATP5PB, EIF3H, TMOD3, RPLP0, ACOT7, HPT, LYN, ANXA1, KMT2E, HIF1AN, EWSR1, APOO, ARPC5L, S100A6, LIMCH1, PRDX3, PRDX1, CKS1B, PRKAR1A, BCL2, ACTN1,
G3BP2, IQGAP1, FZR1, CREBBP, ST13, VHL, GSTP1, CEBPG, CNTROB, CDK20, FUS, PCNA, CDC6, CKS2, LRRK2, PRKDC, SFPQ, LIG1, PPP1R12A, PRKCH, CSNK2A1, MYO1C, TCP1, SNRPE, COPS5,
H1-0, FAU, ANAPC2, EGLN2, HNRNPC, KPNB1, UBE2T, LATS2, PSMA5, GORASP1, TMEM54, RPS28, TES, GANAB, PCBP1, SMC4, HK1, KPRP, SMARCA5, BZW1, H1-5, REL, STOML1, PHB2, MYO18A,
KRT90P, RRAS2, SPTBN1, RPL14, GFAP, MYH10, GCN1, HNRNPM, POLR2A, EIF3C, RBM3, CLIC1, ELAVL2, TARS1, CCND1, IPO7, DDX21, TPM1, FLNA, S100A4, RPL3, ARPC1B, ORC1, RPS16, SNRPF,
SKP2, SINHCAF, PRMT1, PHB1, QARS1, PIN1, TFG, MCCC2, DYNC2H1, ID2, CDK13, RUVBL2, RPS10, CKB, NAA25, POLD1, CDK6, RPL36A, UHRF2, FH, UBE2N, DOCK7, ESR1, CUL4B, LDHB,
RPL23A, YWHAZ, MNDA, LRRFIP2, IMPDH2, TBCA, WRAP73, RHOC, SEC16A, RRM1, MYO5A, EZH2, ACTL6A, PEBP1, PSMD9, CNBP, RCC2, GOT2, PIH1D1, TTN, SUB1, ANAPC10, ERCC2, PAFAH1B2, CCNA1,
ACTG1, PSAT1, H2AC12, TCOF1, RPS21, MYC, NHERF1, ILF3, SMAD2, SEC23A, ANAPC11, PPIB, DDX17, RAN, ANXA5, CDK7, KHSRP, EIF4A3, APOD, ORC2, RPL28, ARPC2, FKBP4, ID3, CDK2,
CDK3, MYBL2, MAPK3, SSB, NUDT21, IARS1, PNN, HSPA9, PTMA, H2BC3, HADHB, LARP7, RPS3A, CFL1, CSE1L, CASP4, CCNE2, RPLP2, RPL32, ENO1, LMO7, MT1E, NPDC1, NGFR, CDC25B,
DTL, ACTBL2, HNRNPH3, LARS1, MDH2, TKT, MAPRE1, TRIM28, TXN, BRCA1, PA2G4, CASP3, HYOU1, HNRNPD, CCNA2, CBY2, NAP1L1, MSN, ACTB, LYZ, OGT, PSMD8, PPP2CA, BSG, CDC37,
EIF2S3, MAPRE2, MCM7, CRABP1, UBE2H, RPL35, WDR1, IL15RA, HSPE1, CYB5R3, TSC22D1, GAPDH, EEF2, CTSA, HMGN2, THAP11, EPRS1, ACOT13, PSMD2, CLTA, YEATS2, CCNB3, RPL37A, RPL30, VPS35,
ABCC1, HMGB1, DBF4, RBL1, RPL29, CDK5R1, MCM3, PLA2G4A, SAMHD1, PAICS, EGLN3, HNRNPK, TTK, SMAD4, GTF2I, SCN5A, CDKN1A, ACACA, KLK3, CCNJ, P4HB, SLBP, RPL37, TMED10, CCNK,
CCT7, PDIA6, DSTN, ACTA1, PSMC5, HSPA5, NACA2, RPS3, FLG2, PHLDA3, GLB1, POLL, CDK1, SERPINB9, TAGLN2, NTRK1, RPL38, CDC45, CCNG1, PTBP1, HEXIM1, PLEC, LDHA, RPL36, CCNB1,
CCT3, PARP1, HIRA, SART3, ATIC, CCT8, RPS23, IRS4, PDIA4, CTNNB1, RPL10A, AURKA, CDT1, HMGB2, DHX9, NUMA1, PRDX2, TSPYL2, VIM, EIF3E, CCT4, CCND3, ALDOA, RPL23, ATAD3A,
ATP5F1D, NFYC, FLNB, PRC1, PARP10, ANG, SPAG1, MCM2, ALYREF, UBTF, GOLGA2, COPA, BAG2, S100A8, KAT2B, TPP2, RPL31, PTP4A1, CCT6A, RAB15, SRRM2, ANXA2, EEF1A1, ARF6, RPS4X,
RPS29, GDI1, IKBKG, TUBB2A, DBN1, MNAT1, ACP1, CYCS, YWHAG, DAD1, MYL6, MTRFR, PNP, HADHA, PTBP3, COPS6, SF3B3, PSMC6, SHROOM3, PGRMC1, CDKN2C, DEK, CDK16, RPL22, RPS8,
LNX2, CDK2AP1, KLF10, TPM3, MT-CO2, TUBB4B, H1-3, NAXD, AZGP1, PSMA6, E2F1, EIPR1, RB1, DPYSL2, SLC25A3, ATP5F1B, HNRNPF, SCML2, PRSS3, GPI, SLC25A4, TPM4, RNF157, FAM133B, CTPS1,
HSPA8, FABP5, MYH8, ACKR4, OAT, ROBO1, BIRC5, FLNC, ARHGDIA, RPL18, E2F4, AKR7A2, ATP2A2, GSTK1, CDKN1C, VDAC1, CNKSR2, PKM, PDIA3, CDK15, CCT5, VPS39, EIF3A, RPL8, BMP2K,
TLN1, CDC25A, TOP1MT, RPL26, DYNC1H1, IFITM2, ASNS, CALML5, DSC1, DHX15, PSMD3, DNMT1, TUBG1, RADIL, XRCC5, SET, BCCIP, SORT1, TAF7, MPRIP, BRCA2, WEE1, RPS14, RPL12, HRNR,
GSTM2, PGD, CCNE1, PABPC1, COG7, WDR77, RPS7, TRA2A, NIPSNAP1, H1-1, SARNP, FUBP1, CBS, USP7, RBM7, SVIL, HMGA1, MGMT, SARS1, USP37, IDH2, CDKN3, E2F3, PPP1CA, BUB1,
SYNPO, RPS15A, MARCKS, PTH1R, RPL10L, ATP2A3, ARF1, RPS6, PPP1CB, EP300, EIF3J, CUL1, EPB41, GNB2, KAT2A, TOP1, HSP90AB1, HBB, FOXM1, NOMO1, EFTUD2, FAS, SMAD3, YWHAQ, TPM2,
CNOT7, PML, RPS11, DSP, XRCC6, ASTE1, MYOD1, CAPRIN1, MAPT, RBM17, CRABP2, RPS13, PFN1, RPL13, HDLBP, GRN, DHRS1, HSP90AA1, AARS1, BLTP3B, MRPL27, CCND2, SPDYA, IGF2BP3, NPAT,
NEFH, UCHL1, CAND1, PHGDH, SP1, EEF1G, SSR4, SERPINH1, NOP2, MCM4, PTPN2, VAT1, SYNCRIP, ALDH18A1, UGP2, SPECC1L, PTP4A2, RPL24, NFYA, RPL7, ZMYND11, IDH1, SMTNL2, CYP2S1, PCMT1,
SEMG1, SKP1, RPL11, SNRPA, MYO6, SNRPD2, ATP5PO, ESYT1, DDX5, POLA1, TFDP1, CORO1C, AHNAK, RBM4, OFD1, HNRNPA1, TUBA1C, TP73, FLII, BCAP31, CCT2, SSBP1, RPS27, KIF26B, PKMYT1,
DCD, PPM1B, PPP1CC, UBE2M, DPYSL3, LIMA1, FSCN1, MCCC1, PAFAH1B1, EIF3I, CAD, GMNN, TRIM21, POLR3H, AURKAIP1, CDC5L, AIFM1, AP1B1, PSMB6, CLIC4, HSP90B1, EIF4A1, CSTA, DCAF7, CCNH,
MYH9, CLTC, RPN1, ALDOC, PGAM5, BTAF1, ATP5MG, RBX1, DDX1, CCDC6, ERH, RPL19, ARF4, RPE, ATP1A1, JUP, NEAT1, PODXL, PCBP2, RPS20, AHCY, PRDX6, PGK1, GSN, UBA1,
SMC1A, ARID4A, CHAF1A, MAGOHB, FEN1
